# SMAD1 (SMAD family member 1)

Organism: Homo sapiens
Source: ChEA3 tissue library, pancreas
Content: genes co-expressed with the factor in samples of this tissue

Co-expressed genes (300):
SEC24B VEZF1 TAB2 SAMTOR NCOA1 WAC MFSD6 UTP3 AFF1 UBE2D3 MAP2 RP11-50E11.2 ELL2 IL6ST BRAF ABI1 FRS2 UBE2J1 TMOD1 MTRF1L ZFP3 ZFP28 CCDC6 BRAP PDZD8
ARHGEF12 SEC24D MID2 CBLL1 AGFG1 CYB5D1 LATS1 ATMIN HERPUD2 DCAF10 AFF4 MACO1 TOM1L1 TRAF6 RGS7 DPP8 PTBP3 IPMK WDR20 ZNF175 RFX7 RAB27A PTP4A1 RAP1A OTUD4
LRRC37A16P USP38 THUMPD3 ATF6 TOX RNF111 MPP7 PXK ABHD5 FHIP2A SLC31A1 GLIS3 ARL15 GSK3B GPR75 HIVEP2 AP1G1 SETBP1 KCND3 RABL3 XPR1 SYNJ1 SLC25A44 FBXO25 ZNF280B
RSBN1 RAB11FIP2 INTS12 GPRASP3 ST7 SETD7 PELI2 SGMS1 SH3GLB1 ZNF641 UBQLN2 ZNF654 LRRC8B LZTFL1 ZBTB21 GPRIN3 PLEKHM3 FAAH2 HIPK1 ARCN1 FOXO1 BEND7 FAM167A CSNK1G1 FOXJ3
PRDM4 PP2D1 GATAD2B TBC1D15 PIAS1 SCAF8 BCOR CNOT4 ZNF134 IDS LRRC4 COBLL1 USF3 CREB3L2 ZNF800 ARSB MIGA1 ZNF507 PIK3C3 PSMD6 EFL1 HIF1A PLPP6 BBS12 RP11-803B1.2
SOX5 RP11-427P5.3 SOS2 FBXO30 FNIP2 RNF38 DYRK2 DSCAM DENND4A LIN54 MTMR12 BPNT2 JAK1 PCDHB7 SLC10A5 DENND6A HDX STAM CDC42SE2 CTSO ENAM PDK3 RNF150 APC HIVEP1
MYO1B SERTM1 UBR3 YLPM1 CEP68 TP53INP2 TIGD6 PCM1 ZNF275 ZXDB ATXN7 NR3C2 SDR42E1 PPP4R4 SLC9B2 CPEB2 SYN1 SIK3 YTHDF3 NCOA7 IKZF4 GPR137B ACVR1 BICRAL MAP3K2
KCNAB1 DCP1B TAPT1 EPC2 ARHGAP24 RAB22A PDS5B SOS1 HNRNPRP1 BMAL1 EPB41L3 EIF3LP3 SMG7 RIPK1 MAP1B LPGAT1 NRIP1 FCF1P4 KLF11 PKIA TBC1D30 CREG1 MAP4K5 TNKS TBC1D22B
STXBP6 TP53BP2 RAB7A NUDT3 STAM2 TENT4B KIF5A PPP1R14C SPPL2A PCDHB18P SETMAR EP300 LRRTM2 LYSMD3 IRAK4 VWA5A SSR1 MCPH1 LCOR ATG2B SRRD MAPK1IP1L TRIM33 NAMPT FASTKD5
ATOSA FAM117B DAO ODAD4 EIF4E3 KAT6A PPP6C ZC3H12C PLEKHA1 PCDHB16 ITGB1P1 LNX1 SNX25 TMEM163 UFL1 MED13 MAP2K4 WBP11 ATP6V1E1 ATE1 XRN1 EOGT RFFL FEM1C ZNF350
LONRF2 RIMOC1 UBQLN1 KLF3 AMBN PLEKHF2 MBNL2 NSUN3 ST8SIA3 PCDHGA2 FAM120B ASB8 VAMP3 RHOA PITRM1 TMEM255A RBM18 ZBED3 SLAIN2 CA10 ANKRD17 ZNF571 HELZ RPRD2 GPR135
SMARCE1 CLIP3 ESRRG ASB7 BAG5 CDC14A ABLIM1 ZNF649 GOLPH3 MMAA TENM1 UBL3 IFNGR1 CERKL GAB2 PCDHGB3 PUM2 ENOX1 PGR FGF12 TMEM167B RAB30 NPM1P30 PTH2R KLF7
